Abnormal Ear Development MP:0003938
Mus musculus, Enrichr library MGI Mammalian Phenotype Level 4 2024

Set type: genes associated with a phenotype
Resource: http://www.informatics.jax.org/

Genes (17):
- Bmp4 (bone morphogenetic protein 4)
- Chd7 (chromodomain helicase DNA binding protein 7)
- Chrd (chordin)
- Fgfr2 (fibroblast growth factor receptor 2)
- Gli3 (GLI-Kruppel family member GLI3)
- Hmx2 (H6 homeobox 2)
- Kdf1 (keratinocyte differentiation factor 1)
- Lmna (lamin A)
- Lmo4 (LIM domain only 4)
- Lmx1a (LIM homeobox transcription factor 1 alpha)
- Lrig3 (leucine-rich repeats and immunoglobulin-like domains 3)
- Nog (noggin)
- Pax2 (paired box 2)
- Rnd3 (Rho family GTPase 3)
- Shank3 (SH3 and multiple ankyrin repeat domains 3)
- Tbx10 (T-box 10)
- Vangl2 (VANGL planar cell polarity 2)
